# Adenocarcinoma (part 1 of 2)

Organism: Homo sapiens
Source: Harmonizome dataset CTD Gene-Disease Associations
Set type: disease
Association: gene-disease associations by manual literature curation
Measurement: association by literature curation

A type of carcinoma derived from glandular tissue or in which tumor cells form recognizable glandular structures.. A malignant epithelial tumor with a glandular organization. (Experimental Factor Ontology, EFO_0000228)

Genes (4967):
HOXA10, ENO1, PCNA, GAGE1, BCL2, SMARCC1, NCOA3, PGR, HSPD1, TP63, NFKB1, VTI1A, IL1B, SOD2, STAT5A, TNFRSF10A, ABL1, DNMT1, KRAS, UGT2B17, PRKD1, RARB, CYP2A6, PAWR, DAPK1,
TNF, STK11, PLAU, APC, NPPA, KRT8, PYCARD, APOE, ACE, MET, MTOR, CYP19A1, NOS3, MSLN, CYP7B1, MMP14, EFEMP1, SELENBP1, APOA1, PLCE1, FAT4, TP53, FGF9, RAMP2, PHB1,
MPP1, GMPR2, PTGS2, RASSF1, CYP26A1, CDKN1C, SPP1, TPM3, MKI67, PTGER1, CA2, CXCL8, CA1, TGFB1, CTNNB1, PGAM1, KMT2C, KMT2A, PRL, TYRP1, DDR1, OGG1, GHRL, CCN2, AZGP1,
TCF7L2, CASP8, KRT20, MUC2, CYP2E1, PPARG, ROBO1, EGFR, IFNA1, HRH4, SYCP1, ERBB2, PTEN, EEF2, PIK3CA, GAST, CKB, NR1I2, GRB7, RUNX3, ESR2, ESR1, EGF, GKN1, CDKN2A,
ID3, KDR, SERPINA1, HSPA8, CEACAM1, GPX3, ARID1A, STAT3, CDKN1A, CASP3, BAX, MYC, CCND1, MAPK3, VEGFA, CDKN1B, MAPK1, AKT1, BCL2L1, BIRC5, IL6, JUN, ABCC1, H2AX, FOS,
GADD45A, CAT, TYMS, CCNB1, RELA, CASP9, MDM2, NQO1, IGF1, FAS, RB1, BAD, CYP1A1, PARP1, NFKBIA, ABCB1, MMP9, HMOX1, GSTP1, BRCA1, IGF1R, CYP1A2, CCNA2, ABCG2, CDK4,
HIF1A, HRAS, MGMT, IL1A, CCNE1, NOS2, IFNG, CLU, VCAM1, CDK2, CCL2, ABCC2, AURKA, DDIT3, MAPK14, FSHB, MAPK8, CAV1, INSIG1, PRC1, ALB, TOP2A, GDF15, CDK1, GJA1,
TNFSF10, CDH1, HSPB1, LHB, CYP3A4, CYP1B1, GCLC, STMN1, FOXO3, SGK1, ICAM1, FASLG, MCL1, GSK3B, HPRT1, UGT1A1, PTGS1, EGR1, IGFBP3, ABCC5, STAT1, BBC3, POR, ATF3, G0S2,
SAT1, NR3C1, PRKCD, F3, BIRC2, TFPI, XIAP, SLC2A1, LGALS3, ID2, AR, GSR, G6PD, MMP3, IGFBP4, CXCL10, MMP2, BID, SERPINE1, E2F1, LCN2, CFLAR, UBE2C, DCN, EPHX1,
HSPE1, ABCC3, MBP, TSC22D1, FN1, NFE2L2, SERPINB2, BAK1, VIM, UNG, COL1A2, ANXA2, THBS1, AREG, CCNG1, NRIP1, BTG2, CHEK1, SOD1, GSTM1, CYCS, BIRC3, MPO, FGF2, CTSD,
RPL6, COL6A3, TIMP3, HSPA5, CEBPB, APAF1, CDC20, PTK2, NUPR1, APEX1, IGFBP2, RBBP4, MAP2K1, IL2, ABCC4, BTG1, IGFBP1, ZEB1, SP1, SPARC, ALDOA, IL18, IL10, RRM2, RAF1,
TXNIP, CCND3, PMAIP1, MCM2, CD44, TP53I3, MCM6, XDH, EDNRB, CHEK2, SESN1, ITGB3, SOX4, RPS6KB1, CASP6, BUB1B, PTTG1, RAD51, RRM2B, CXCL12, TK1, XRCC5, OLFML3, GPX1, ALDH1A1,
ODC1, CCL5, DUSP1, XBP1, EDN1, TXNRD1, FHL2, CTSB, ENPP2, FASN, ATF4, MT1A, IER3, TSC22D3, IRS1, ATM, AKAP12, ARHGDIB, CASP2, DDIT4, FXYD3, CALR, TFRC, AKR1C3, SFN,
LDHA, EIF4EBP1, CREB1, HSP90AA1, TNFRSF10B, SOCS3, INHBA, KRT17, NEDD9, HSD11B2, SMAD3, EPCAM, TAGLN, KLK3, UGCG, CCNG2, CCND2, TPD52L1, CHUK, MAP3K1, DUSP6, GAPDH, LPL, BCL2L11, CTSH,
ASNS, HDAC1, IGFBP5, FHL1, TMPO, KLF4, HMGB2, BHLHE40, GSN, PRNP, PDGFA, ERCC1, FOXO1, COL1A1, TIMP1, CCNB2, EZR, ACTA2, MGP, TUBB, TMEM97, TFF3, TIMP2, CITED2, CEBPD,
PRKCA, WARS1, NRP1, MTHFD2, PROM1, SRC, HSD11B1, SQSTM1, EEF1A1, GRN, DPYD, IL4, MAP2K6, S100A8, CASP1, RPS27L, F2R, KRT19, ALAS1, SLC16A1, MYB, RAD23B, KRT18, ZFP36L1, TFF1,
VLDLR, SULT1A1, AGT, SCD, CDC25B, NME1, MAPT, RAMP1, SLC2A2, MT2A, GH1, ID1, SLC3A2, MMP7, GADD45G, TRIB2, BDNF, ANGPTL4, HES1, CYP2C9, GJB2, ALDOC, MAPK9, CDC6, PIK3R1,
ELF3, WNT5A, GSTA2, HSPA9, UGT1A8, GSTT2, TGFBR2, AIFM1, ME1, GCLM, LMNA, TNFAIP3, SPRR1A, TAP1, SLC31A1, CLDN4, CDC25C, PRKCE, PMP22, MYH10, PPP1R2, CDKN2C, MSH2, PHLDA1, ITGB1,
TNFRSF11B, TYMP, ISG15, SLC7A5, BRCA2, CYB5A, TH, FANCC, FAM107A, CDA, HSPA1A, PSMB4, RARA, BMP7, EIF5, FST, CXCL9, ATP1B1, FABP3, FLT1, AGR2, PIK3R3, FADD, CEBPA, TGFA,
ANXA5, CTSS, TKT, TFPI2, BMP4, TPM1, CDKN3, HIPK2, ANXA3, TNC, FDFT1, CASP7, KLF9, ACLY, GHR, CPT1A, DHFR, CYP17A1, ALAS2, RFC3, SMAD7, ASS1, PLK2, TP53INP1, CCN1,
COL6A1, MYBL2, RAN, CENPF, IGF2, PDE4B, DST, PDLIM7, LY6E, STC2, AKT2, EIF4E, KLHL24, GLB1, GSTT1, HBB, RPS6, CD68, ERBB3, IFITM1, GAS6, HSPA2, IL15, NGF, DKK1,
PPARA, B2M, ITPR1, VDR, ETS2, DUT, XRCC6, THBD, GATA3, MSMO1, PLA2G4A, WNT4, CSF2, LEP, GSS, GFAP, NUSAP1, DNMT3A, HADH, TOB1, GRB2, HELLS, TAC1, PRKCB, CD36,
BUB1, MARCKS, CDC42, ACSL3, PLAT, EPO, GPX2, CXCR4, PSAT1, NPM1, PTP4A1, LTF, AKR1B1, ASPM, TRAF1, COL6A2, CLDN7, HMGB1, SLC2A3, DHRS3, PTGES, MCAM, MYCN, FKBP5, HMGCS1,
PIM1, APOB, TERT, SMOX, CTH, TPI1, PBK, QSOX1, KIF20A, POSTN, IFI6, C3, SQLE, IL1R1, POMC, PLK3, SLC25A4, IRF1, PDIA4, CGA, ARL6IP5, ANXA1, S100A9, SERPINE2, COL12A1,
MRC1, CREBBP, SULT1E1, PECAM1, CENPU, SMAD2, FOSL1, ALDH1A3, PPARD, BECN1, PPP1R15A, XRCC1, SLC2A4, ORM1, SELENOP, PLIN2, KCTD12, PLOD2, HSD17B2, CAPN2, TGFB2, RGL1, GAS1, DNMT3B, NFIB,
CDC25A, CXCL2, TPD52, CSRP3, NDRG1, YWHAE, DAB2, IFRD1, HSPH1, BNIP3, JUNB, LGALS1, NAMPT, RRAS, PKP2, PTPRG, CALD1, GREB1, LDHB, HPGD, F2, CRYAB, ALCAM, PPL, MELK,
ESRRA, MDK, NOTCH1, MAP1LC3B, RBP1, BTG3, MTUS1, GRB10, ACKR3, AKR1C2, RHOA, ALPG, MCM4, NCF2, CSF1, NFE2L1, GBP1, RBM24, IDI1, SCNN1A, UCHL1, CD38, MCM7, ITGB2, RAC1,
PRLR, KNG1, FANCG, HDAC4, ATP5PO, PERP, RBBP8, HSD17B4, DPP4, AQP1, SLC29A1, LBP, APP, LMCD1, NOLC1, SIRT1, CLDN3, COMT, AQP3, ACTB, PIR, KIF23, AOX1, KITLG, MAF,
BIN1, TFAP2A, RHOU, SFRP2, CTSL, OAT, MAP2K2, KEAP1, FBN1, MAD2L1, BMP2, ADA, FKBP4, PIK3C2A, TNFAIP6, CDKN2B, CD14, ACSL1, SULF2, KRT5, MX1, CSK, E2F3, GLRX, TNFRSF1A,
HMGA2, MLH1, SLC22A5, MPZL1, UBC, HMMR, NCOR1, FGD4, MKNK2, DBF4, ERBB4, SRXN1, HSF1, STAR, TMSB10, ATR, S100P, C1QA, ADD3, HSPB8, CDCA7, LPO, H2BC21, DUSP2, ENC1,
CXCL1, EXT1, PCLAF, RAI14, DES, KIF2C, AFP, COL3A1, BCL6, DDB2, KAT2B, ATP5MC1, JUND, AXL, AKR1C1, ID4, IL1RN, UCK2, EMP1, HSPA1B, PCK2, MMP1, LIF, YPEL2, CP,
BCL3, TRIM2, EMP3, NR2F2, CXCL14, SRGN, CCL20, PTGER4, ADAMTS1, MAOA, MACF1, NEXN, MBNL1, ATF2, SPON1, PDPK1, TAT, C1S, CD9, NAT1, PDGFRA, MRPL49, ARG1, ATP2A2, ARHGDIA,
SOCS1, SLC22A7, PXN, LAMC1, BLM, RGS2, PTGR1, SKP2, PHLDA3, PHLDA2, LIG1, IKBKB, EPOR, HDAC2, BAMBI, GFRA1, PIGA, PKM, CENPA, ITGA1, FZD5, ARID5B, NR4A1, CKS2, ACO1,
IRS2, ITGB4, REL, ATP2B1, GOT1, SESN2, TRIB3, FAM107B, ITGAV, EZH2, HGF, SORT1, CYBA, ADM, PHGDH, GSTO1, SERPINH1, KLF10, TNFRSF12A, FEN1, NEK2, SLC1A5, JPT1, ECH1, RRS1,
SREBF1, ANKRD1, RPS19, MR1, FARS2, JCHAIN, CANX, SDC1, CKM, LDLR, TEX261, GPT, LAMB3, KCNH2, CAPG, PLK4, EFHD1, FTH1, DKK3, TGM2, SDCBP, MAP3K5, HMGCS2, RND3, MGST3,
RACGAP1, SLC7A11, GSTM2, ATP5F1B, RET, MCM5, CD24, FAM20C, PROS1, E2F8, RECK, OLFM1, IL17RB, GSTA3, CYP3A5, MOK, UBL3, FABP4, KPNA2, IGFBP6, SFPQ, PROCR, CKAP2, EEF1G, LUM,
DLC1, SRI, GBP2, MT1E, SHH, AHR, CCNF, PLK1, CD74, MSH6, KLF6, CA12, FCGR2A, GPSM2, BAZ1A, ERCC2, CRABP2, BAG1, PSMA2, STC1, MDN1, REV3L, BMP5, ELK3, ZMYND8,
GCK, VWF, TCF4, CST3, PTCH1, PSMB9, PLTP, GSTA1, EFNB2, ANGPT1, FMO5, FANCI, MXI1, DHRS2, MPG, ARPC1B, EREG, DGAT2, S100A4, EHHADH, ISG20L2, SEC62, CKS1B, MAPKAPK2, LCK,
TNFSF9, SLC39A8, FBXO32, WEE1, CDK6, HSD17B12, CCN3, CRIP2, STK39, NFIC, CYP11A1, HBEGF, S100A10, LMNB1, BMAL1, TEK, HTRA1, NFIX, XRCC4, IFI30, EIF1, TM4SF1, IFITM3, ELAVL1, HERPUD1,
MFGE8, NFAT5, TLR4, INS, TNFRSF1B, HSPA4, PLA2G2A, KLF5, SOX9, FYN, TOP1, UGT1A7, SCUBE2, STOM, NID1, CCT3, DLAT, SNCA, RELN, HBP1, ACTC1, MAP2K3, TNNI3, PITPNC1, PPIC,
SLBP, GLUL, ARG2, NOX4, LSS, DNAJB9, APOD, MAPK10, PPP1R12A, SLPI, CHI3L1, MDH2, CD55, ACAA2, DOK4, RGS10, DEK, TPP2, IL12A, PSMB5, ATP7A, BCAT1, LIFR, GPNMB, PLPP3,
SLC20A1, WFDC2, RAD51C, PSMA5, GRPEL1, BSG, PPM1D, GOLGA8A, THRA, ATF5, MCM10, ANTXR1, AVPI1, HMGN2, TACC1, KRT23, MYOF, H2AZ1, ZBTB20, BUB3, A2M, KIT, SOCS2, DBP, INSR,
CALM1, MYLK, NPC2, SERPINB5, ERCC5, NCAPG2, CADPS2, COX6A1, ECT2, IFIT3, ECI1, TTK, AURKB, NCOA2, HUWE1, SNRPA1, PLEKHA2, NRG1, FGFR1, HSD3B1, PSMB2, MB, HSPA4L, TMSB4X, BLVRB,
IVNS1ABP, TUBB2B, RAB31, MYH6, VCAN, TF, NPPB, TLR2, B4GALT1, COX17, ATXN3, IL12B, C1QB, PDK1, ABCB11, PDIA3, PPIF, SMC2, TIA1, EEIG1, WAS, CEP57, CORO1C, DEPTOR, PPM1G,
GAP43, RGS16, IL4R, RORA, CD151, CYLD, TGIF1, XRCC3, IGFBP7, FBXO11, EPB41L2, ITGA5, PPP3CA, NT5E, NES, RPSA, NAT2, SHBG, MYH7, CD52, BSCL2, CD274, LGALS3BP, CXCL11, NFKBIZ,
NREP, RAD51AP1, ATP5F1A, CSTB, MGST1, PRDX2, NID2, H4C3, TSKU, APRT, MANF, PCOLCE, ISLR, WDR4, TSPAN4, CXCL5, UGT2B7, DEPP1, SPAG5, FBLN1, ISG20, SRM, CPS1, ADCY7, UBE2L6,
GAB1, MMD, LRRFIP1, IQGAP2, ATP1A1, TGFB3, RGS4, FCGR2B, SLC12A2, ROCK1, ACTG2, POLA1, WIPI1, TNFRSF19, PGF, CYP2C19, ALPP, CREB5, STK17A, DNAJC9, SPRY1, SATB1, RRM1, AQP9, LITAF,
CHAC1, IFIT1, HSP90B1, EMP2, CBX5, SKAP2, FNBP1, TRAP1, ARF1, RANBP1, OPN3, PSMB1, DFFA, NUCB2, MTR, ALPL, PDGFRB, ELK1, GSTA4, NTRK2, UGT1A10, SDS, RPL7, SP3, LGALS8,
DICER1, UQCRC2, GDF10, GLI1, LPAR1, CPE, ABCD3, CCAR1, PCP4, PAFAH1B3, CRIM1, PALM2AKAP2, RAB11A, PARVA, STIP1, ANXA4, GAL, SLC1A2, NOS1, CCL3, ST7, CSHL1, SLC19A1, NDUFA9, SPRR2A,
EBP, ADAM17, GEM, PSAP, ASAH1, MMP13, PPIB, DSC2, ABHD4, GPRC5A, MDM4, LRG1, PTPRK, BCHE, TNFSF11, ABCB6, SMTN, UHRF1, FADS1, RAD50, PTPN11, IL23A, MAP2K4, DUSP10, MVP,
INHBB, ZMAT3, TRPV1, FSHR, CACNA2D1, TPP1, CRIP1, SPSB1, CLDN5, SPHK1, PLAUR, ITGA2, SYNCRIP, NAP1L1, TPX2, TACC3, TRIP13, CTSA, HNRNPM, PKN2, SHISA5, RBM17, PTPN13, MATN2, PELO,
COL5A3, POLR1B, NDUFB2, PDLIM3, NDUFS8, PSME3, DCT, RGS1, BASP1, PFKM, ANK3, CHPT1, CSNK2A2, HAO2, H1-2, NUCLEOLIN, S1PR1, RUNX1, HAMP, GSTM3, ACHE, PPARGC1A, SORBS1, OPTN, GPC1,
NR5A2, STAT5B, ECE1, BCAR3, IDE, CDC42EP3, CD81, ZFAND5, BCAT2, PLPP2, MATR3, FUCA1, FOSL2, IFRD2, DUSP5, SLC40A1, ACADM, DIO2, ADIPOQ, CYBB, UGT1A6, CDH2, HSP90AB1, TGFBI, LYN,
GPD2, CENPE, EIF5A, ANKRD12, NIBAN1, RBPMS, PGK1, CBR1, MAP7, MAPKAPK3, WDR1, CTBP2, PRPS1, TJP3, MT-ATP6, IL1R2, ACACA, CSF1R, PFKP, MAP3K8, TUBB6, RRAD, RHOB, GGNBP2, APOBEC3C,
LXN, PDLIM1, FABP1, SLC25A10, QKI, FAM234B, UBD, SHC1, PRDX1, CRABP1, NCOA7, PARD3, CD34, RAB20, PSD3, FRMD4A, YPEL5, PKLR, IL6ST, SLC30A1, MCM3, TXN, COX5A, BDH1, CD8A,
CNN1, F8, ANPEP, FOSB, ITM2A, S100A14, FAM110B, CUL5, ARID4B, ABHD11, SRP72, RAB27B, CSTA, CPD, DDAH2, HMGN3, RHOBTB1, PDCD4, PRKAA1, ATP6V1A, MT-CO1, CISH, SDC2, LAMC2, BCL2L12,
ZNF148, LMOD1, MIR93, KAT5, ITGAM, ABCB4, ALAD, DNAJB4, VCL, YWHAZ, DUSP4, ACOX2, VCP, UMPS, LAMA3, TDG, PFN1, MYL1, NUDT4, PDLIM2, XAF1, ACP3, SRPX, ARAF, NGEF,
ENO2, ACOX1, ALDH2, DLGAP4, TFCP2L1, TOR1A, ITGB6, HSD17B10, TNFAIP8, RPS6KA1, CSRP2, CD40LG, IRF7, CAPN1, ABLIM1, SOS1, TANK, GSPT1, ARHGAP18, RNF113A, PLSCR1, AK2, H1-0, PA2G4, SPTBN1,
PER1, WT1, DDC, MPZL2, ITPK1, STRBP, GOLM1, EXOSC2, SLC15A2, DUSP14, P4HA2, EDNRA, TSPO, BCLAF1, TNFRSF21, APOC1, CD59, TST, TCF19, P4HA1, ITGA6, KLF2, RBP4, THRSP, UGT1A3,
GNMT, SLC38A2, COL18A1, DBI, ACAT2, LTA, LAMP2, NR2F1, TLR3, EEF1A2, NCOA4, TFAP2C, LSR, ECM1, NOP56, CLCA1, LIMA1, RPL17, L1CAM, TSPAN8, PLLP, INPP4B, PTPRA, SIVA1, HAND2,
MAD2L2, ZBTB24, FAM171A1, TGDS, DIABLO, NCF1, FADS2, S100A6, EPAS1, BARD1, PRKAA2, PDZK1, NINJ1, IRAK1, CYFIP2, SIAH2, SLC19A2, CRELD2, EIF2S2, CGREF1, BLNK, TYROBP, NFKB2, PRKDC, ACTG1,
HNF4A, PCK1, IPO4, UAP1, BANF1, PFDN5, COBL, TBL1X, IDS, SOCS5, COL13A1, IGF2R, XPC, TFDP1, SNAI2, FBXO5, GRIA2, HMGCR, ANLN, MAFF, CPT2, EFNA1, ELOVL6, CYP2D6, NBL1,
INMT, CREG1, S100A16, DFFB, HPCAL1, SLC5A6, RPS6KA3, MAL, CTSC, ABCC6, SAMHD1, RNF19B, RHBDF2, KIF14, PNISR, LMO4, DEDD, TFAM, PFKFB3, PRKCZ, HSD17B11, HDAC3, FZD1, PAPPA, TRAF4,
FBLN2, STK17B, RSAD2, NCAPG, PRSS23, PTGER2, NDC80, LEPR, PLCB1, ARC, ACADL, MPHOSPH9, RASA2, QARS, IL15RA, CNBP, SERPINA6, HNRNPU, GARS1, NDUFA13, IFIH1, PMEPA1, REV1, EIF4G2, RBM5,
CNN2, TMT1A, CD200, PARP2, ST13, DTL, MLLT3, IFNB1, HK2, GAMT, HSD17B7, HTATIP2, COL5A1, PAPSS2, ADH1A, ARNT, TUBA1A, UGDH, MME, MT1X, DSP, NASP, NET1, HBA1, RDX,
PSMC3IP, ST3GAL1, ST3GAL5, WIF1, ITM2B, CTNND2, CELSR2, UQCRB, MMP16, TIMM23, PTPRR, S100G, GSTM5, SCARB1, JAK2, PKIG, H3-3A, LDLRAD4, SYBU, CUTC, SOX7, RPL22L1, ZFP36, CRP, MAP4K4,
GPT2, CORO1A, CCL8, THBS2, RPL23, HTRA2, SERPINC1, EP300, DLGAP5, KIF1B, BMP6, AHNAK, GADD45B, TGS1, HOXD8, UCP2, PTPN21, KLF7, MYBBP1A, ABHD3, JAM2, GALNT3, EIF4EBP2, COL15A1, DRAM1,
CD163, DUSP3, PPP1R1B, CRISPLD2, AK4, DNAJB1, THY1, ARRDC3, PML, MUC1, HNRNPA2B1, GSTK1, SLC25A1, APLP2, COL4A1, OXT, FAM110C, CFL2, STYX, CDCA8, S100A11, DDAH1, SORD, ECHS1, RTN4,
GUCY1A1, CDK2AP2, ABTB2, TUBA8, DMBT1, FLNB, UROD, DBN1, GNAT1, DEPDC1B, RBM14, AGL, ARHGAP5, CDK5, BCL10, GINS1, DAD1, SIGMAR1, CLDN1, ENO3, PF4, IKBKG, MMP10, PTGER3, SPTAN1,
ALDOB, CASP12, CYP7A1, HP, GJB1, NT5DC2, MRAS, FSTL1, MAP3K6, LSP1, CAMK2G, RPA3, IER5L, CDC27, MMP12, LPP, MSI2, GNRH1, G2E3, PDLIM5, NNAT, VDAC1, APOBEC3B, ADIPOR2, MDH1,
CYB5R3, BIK, SPC25, HLA-G, CPXM2, ECE2, ASH1L, AMFR, CDC73, TIMM10, SHMT1, HNRNPH1, CX3CL1, GDA, ILK, PLN, PPP1R3C, IDH2, SULT2A1, RFC2, ENTPD1, JAK1, MAP3K12, ARL4C, NPL,
LGALS7, CAP2, H2BC5, CCN4, NR3C2, KLF13, TRIM63, PCCA, AVP, VNN1, LPIN1, ISYNA1, CEL, ANP32A, SLCO2A1, PYGM, FANCD2, PTPRD, PAK1, FAH, BGN, KLK2, WDR3, HSD17B1, KAZN,
RIPOR2, AKAP8, ABHD12, TMEM47, RPL26, COMMD3, EGR2, SDHA, F7, NDRG2, TJP1, CCL7, ACO2, FABP5, ADCY6, SERPINB1, HOXA1, EPHA1, KISS1, PRKACA, MYOD1, ANG, SLC39A4, TNNI2, IRF9,
BMI1, CDC42BPA, MAPK7, MKRN2, POLR2J, TMEM200A, MIR203A, PCBP3, G6PC1, TBX3, SRD5A1, USP18, MYLIP, SLC27A1, TDO2, ATP8B1, PNRC1, OXTR, SOX2, DENND2B, CR1L, PHF1, PFAS, POLR1H, SAC3D1,
MTF2, TNNC2, DHCR24, DAG1, SLK, SLC4A7, MYCBP2, SNCG, TRIM24, DYRK2, ANKRD10, MAPRE1, GOLGA4, HINT1, COX7B, PTPRE, TNIK, ATG7, ETS1, SELP, YWHAB, PAFAH1B1, DNAJB6, KIF15, ASPH,
IER5, PRMT1, ANGPT2, IFIT2, GINS2, FMO2, FOLR1, LHCGR, GLS, SORBS2, HNRNPAB, HNRNPR, TLL2, HHIP, COCH, CSTF3, DBT, TPPP, FNDC3B, PIGR, FAM3D, CLTC, MAG, MEX3B, PSME4,
RPL10A, DMD, SCGB2A2, ALG9, MYSM1, CNOT3, CAPN9, TSPAN12, P2RX5, SCX, LHFPL2, PLAAT4, B3GNT5, MAD1L1, BIRC6, TTC39C, TMTC1, DDX3Y, RGS5, GLO1, PTGIS, BACH1, TNFAIP2, TUBA4A, RXRA,
TTR, CFD, CTSK, PDGFB, GSTA5, CPEB2, HOPX, UBE2L3, DHX9, WDHD1, LBH, HMGCL, IFITM2, RRBP1, ZYX, DLK1, NCAPH, TRAF2, FDXR, ADK, FGF1, TSHB, ERRFI1, HNRNPC, ARHGAP24,
PADI2, WWC1, PPP4R3B, SH3BGRL3, RALGAPA1, OSBPL3, FNBP4, BICD1, DEPDC1, SFRP1, MT1G, PSMA1, MYO1B, SHCBP1, TNS1, COQ8A, STS, NCOA1, CREM, FUBP1, SLC7A8, MEST, DHRS7, SON, CRY1,
SLC67A1, HDC, SLC1A3, NUDT18, AVEN, KHDRBS3, CALCA, PSMB3, FAT1, NR5A1, HSD17B3, GUCY1B1, GPAM, PTGDS, SDC4, MYL9, CXCL3, TUBB3, EHMT2, COX6A2, MECOM, SCAF11, RPA1, UBE2D3, GGH,
CTDSPL, MTHFD1L, CLEC11A, FGL1, HDHD3, SYNJ2, CLIP1, MSX2, DTYMK, PPM1A, JADE1, MIR135B, CTSW, PSMB8, PRIM1, SDF2L1, SMAD1, CLIC4, CLK1, COL5A2, CD63, ADORA2B, ELOVL5, EPHX2, CFB,
GRIA1, TIPARP, NR1H3, VAV3, MAP4, ACY1, PDCD5, DDX5, FLNC, SNX10, TCF3, ATP2A1, UBE2B, OXCT1, PSIP1, PTPRO, RSRP1, PPP1CB, RCAN2, PSRC1, RASA4, PHF20, UBAP2L, LOXL4, STX8,
BRMS1L, PGAP1, LUC7L2, GAS2L3, ANAPC5, ARL3, NECTIN1, PKD1, SMYD3, TCF21, BMP2K, RNF145, RCN3, SETD5, MYL6, SLC43A1, UBE2K, LFNG, DVL1, ANO1, FGA, DHCR7, BNIP3L, SLC1A1, SERPINA3,
CAMK2B, CDT1, MALAT1, TSC2, UBE2T, FDPS, EVI2A, PPAT, FRZB, ABHD2, SCPEP1, SET, LTBP1, TACSTD2, NFATC3, UCP1, BDKRB2, GGT1, ACADVL, GPER1, CSNK2A1, PSMC5, TALDO1, TUBB2A, INSIG2,
SLC17A5, RPL12, UBE2J1, CITED4, GPC4, CHSY1, SERPINA5, DIAPH3, NAV3, VEGFC, MYL7, NAA15, PDIA6, HOMER2, BOP1, MYCBP, PLEKHO1, MPRIP, MLPH, PLEKHA5, NEBL, FMOD, CAMKK2, CDC34, LRP8,
LIN7A, PRIM2, ATAD2, MFAP4, RPL27A, CDKN2D, CCPG1, PPBP, IMPA2, CLDN2, PRKCH, MYO5A, PWP2, RSF1, MIR15A, SMG1, CTPS1, NOL6, DIPK1A, IFT20, POLR2E, ING4, ARMC8, GSTZ1, SCD5,
STAT6, SLC6A6, PADI1, RIPK2, MAPK13, ASL, EIF3A, CRK, FSCN1, SFXN1, UGT1A4, TGFBR3, CD4, CAPRIN1, DDX17, RPS2, FMO1, SNRPD1, PBLD, PPAN, RNASET2, TOB2, PIK3R2, PXDN, INTS6,
SGO2, WSB2, RFTN1, ATP8A1, CUL4A, CYB5R1, MED13L, SUB1, ARID2, MARS1, NDUFV1, AHCYL1, GIPC1, PAH, PNP, NHERF1, NOL3, FMO3, PON1, GCH1, BCL2A1, BHMT, IL33R, AKR1A1, ITGA3,
GNA13, RPA2, CAMK2N1, TWIST1, MEF2A, ITPR3, STAT4, MGST2, MXD1, GMNN, CASP4, SERPINA7, SLC1A4, MIR21, CSF3, GPC6, RRP9, MRPL15, URI1, NIFK, TAF5L, AP3S1, LCOR, CILP, AHNAK2,
FOXN3, DARS1, RPIA, AP1S2, MYO1D, CDK16, STK4, KCNJ1, ATG12, PKP4, PEMT, SAP18, LTBP2, PCCB, KDM4B, PGD, CD86, IL24, ALDH3A2, F2RL1, SMAD4, TGFBR1, INHBE, NFIL3, FCER1G,
PCSK6, GLIPR1, TPM2, UGT1A9, RBBP6, UQCRC1, ATP2B4, POU2F1, SLC25A5, CYP2B6, PER2, JAG1, CEBPG, XPA, RNASE4, RASD1, LINC00312, SOD3, TMEM267, RNF185, PDK3, UBTF, SPRED1, SH3GLB1, SYNPO,
ZMIZ1, ZBP1, AGPAT2, CCDC80, STK38, SEC63, PLA1A, PBX1, CLCN3, IRAK2, PABPC1, MT-CO2, CAMK2A, ERN1, GUSB, NR1I3, CYP2C8, PPP1R14C, YTHDF2, IGKC, KLHL29, MAP4K3, MDFIC, SNX4, SNRPE,
MRPL30, KCNMA1, POLE2, COX4I1, RCAN1, BAG3, ACTN1, DKC1, PGM1, TOP2B, ETV5, DAP, ADCY9, USP9X, DOCK8, MAT1A, KIF3A, TMED9, UBE3A, KRT10, KPNA3, GALNT10, SDHC, IRX3, TRIB1,
NPTX2, MAGED2, RNF13, CLOCK, FOXC1, CDCA3, UPP1, CYP3A7, COX5B, YWHAQ, PLD1, KRT7, PSMB10, CHAF1A, CHAF1B, RRAS2, PEPD, TAGLN2, OGFR, HOXA11, CPXM1, SNED1, SNAPC1, RAB40B, KLHL23,
MICB, PLA2G15, HES2, ABCA6, FMN2, NXT1, MNT, RAB38, BNC2, ALOX5, HMGN1, TUBB4B, TBX21, LTBP4, WNT11, FRMD4B, LY6D, ELOVL1, CDV3, SELE, SNRPB2, ZBED1, ZNF45, EGR3, ACAT1,
EXO1, MYO18A, NBN, CTNNA1, AMACR, EIF4G1, ATP1B3, MTSS1, STAT2, CES2, MGLL, MAFB, CCL4, AKR1B10, LNPEP, SLC31A2, BAIAP2L1, MIR34A, DDX6, PUS1, SPINT2, KDM5B, RAPH1, SFXN2, CDC45,
MCCC2, CARD10, ELF1, MYOG, SF3B1, PGPEP1, DCXR, COX7A2L, SYNPO2, NRARP, TMX4, H3-4, CGN, MFNG, RALB, PRDX4, EXOC4, GNRHR, WSB1, MFAP5, PPP1R10, SUZ12, XPNPEP2, GLA, S1PR5,
ANKRD28, SORL1, GPSM1, SKIC8, ABCA1, CYP4B1, PTX3, SLC9A1, PHYH, SPON2, CCT2, ENPP1, EIF4A1, SLC27A2, ACTA1, CYP27A1, CLMN, DLX5, HDAC6, KIF4A, CDC14B, TCF12, PGM2L1, RASSF4, TUFT1,
ADAMTS9, OSBPL1A, LAMA4, CEACAM5, ZNRF3, MIR206, CYB561D2, RAP1GDS1, ALOX5AP, NRF1, CDC42EP1, RICTOR, PSPC1, ATP6V0D1, GREM2, CLN3, NRG4, PXK, MYRIP, DCLRE1C, SMURF1, SEPTIN6, PPM1K, TRIM38, ROCK2,
SLC4A4, CDCA5, BCL2L2, ANXA6, SMC4, CROT, SSTR2, EIF2AK2, CYP2S1, CYP24A1, GRIN1, SLC25A30, PPP1R14A, KRT13, ARL4D, RCN1, STEAP1, TSHZ1, SARS1, ST14, MLLT11, SMPDL3A, TINF2, FOXM1, ALDH6A1,
PRDX3, ALPI, AIF1, FUS, AK1, JUP, PHEX, PSMC2, ZBTB16, FGF7, HEXB, MVD, ACP5, F5, SELL, CCR2, CEBPZ, CHAC2, PTBP2, RHOJ, CENPL, HIRIP3, MLF1, PRPF40A, RPL36,
SLCO4C1, AIF1L, FAM43A, IL27RA, CABYR, SH3BP2, TRIM32, PLAC8, MKNK1, NUP153, POLD4, RAB8B, GNB2, GALM, PLP1, GPR137B, ATXN1, TARS1, BZW1, YAP1, FKBP11, MIR638, PCNX1, SCGB1D2, TIGD2

Link: http://ctdbase.org/detail.go?type=disease&acc=MESH:D000230
